α-intercalated cells (Collecting duct system), Kidney
Homo sapiens, ScType database

Tissue: Kidney

Expressed markers (14):
FXYD2 TMEM213 ATP6V1B1 P2RY14 ATP6V1G3 AQP6 NR1I4 SLC4A1 CA2 AVPR1A FOXI1 DMRT2 RHCG OXGR1
